chloroplast proton-transporting ATP synthase complex assembly
Arabidopsis thaliana, Gene Ontology annotations

The aggregation, arrangement and bonding together of a proton-transporting ATP synthase in the chloroplast thylakoid membrane.

Identifier: GO:0033614
Parent terms: is a proton-transporting ATP synthase complex assembly; part of chloroplast organization
Aspect: biological process
Evidence codes: IBA biological aspect of ancestor; IMP mutant phenotype

Genes annotated directly (3):
- AT2G31040 (ATP synthase protein I-like protein): acts upstream of or within, IMP PMID:24664203 | involved in, IBA
- AT3G29185 (glutamate NMDA receptor subunit epsilon-1, putative (DUF3598)): acts upstream of or within, IMP PMID:30012777
- AT4G34090 (cyclin delta-3): involved in, IMP PMID:25775508; IBA
